Fibroblasts, Prostate
Homo sapiens, singleCellBase

Subtypes: Cancer associated fibroblasts (CAFS)
Papers: A Cellular Anatomy of the Normal Adult Human Prostate and Prostatic Urethra | Genomic analysis of benign prostatic hyperplasia implicates cellular re-landscaping in disease pathogenesis | Single-cell RNA-Seq analysis identifies a putative epithelial stem cell population in Human primary prostate cells in monolayer and organoid culture conditions | Heterogeneity of Human prostate carcinoma_associated fibroblasts implicates a role for subpopulations in myeloid cell recruitment | Identification of a distinct luminal subgroup diagnosing and stratifying early stage prostate cancer by tissue-based single-cell RNA sequencing
Tissue: Prostate

Markers, PMID 30566875 (2):
- PDPN (podoplanin)
- DCN (decorin)

Markers, PMID 31094703 (1):
DCN

Markers, PMID 31094703 (1):
ESR1

Markers, PMID 31317052 (2):
FGF2, PTGS2

Markers, PMID 31763714 (3):
VIM THY1 ACTA2

Markers, PMID 33032611 (1):
- TAGLN2 (transgelin 2)

Markers, PMID 33420488 (1):
- THY1 (Thy-1 cell surface antigen)

Markers, PMID 33420488 (1):
- ACTA2 (actin alpha 2, smooth muscle)
